# central nervous system myelin formation (GO:0032289)

Organism: Homo sapiens
Source: miEAA, GO Annotations indirect mature

microRNAs (40):
hsa-miR-100-3p hsa-miR-1236-3p hsa-miR-1470 hsa-miR-193b-3p hsa-miR-19b-3p hsa-miR-218-1-3p hsa-miR-3121-3p hsa-miR-3127-3p hsa-miR-320a-3p hsa-miR-320b hsa-miR-320c hsa-miR-320d hsa-miR-320e hsa-miR-335-5p hsa-miR-3667-3p hsa-miR-3925-3p hsa-miR-4290 hsa-miR-4429 hsa-miR-4644 hsa-miR-4659a-3p hsa-miR-4659b-3p hsa-miR-4667-3p hsa-miR-4691-5p hsa-miR-4698 hsa-miR-4722-5p
hsa-miR-4768-3p hsa-miR-485-5p hsa-miR-532-5p hsa-miR-6089 hsa-miR-622 hsa-miR-642a-5p hsa-miR-6721-5p hsa-miR-6736-3p hsa-miR-6749-3p hsa-miR-6756-3p hsa-miR-6792-3p hsa-miR-6826-3p hsa-miR-6875-3p hsa-miR-7112-5p hsa-miR-8063
